Organism: Homo sapiens
Source: Human Phenotype Ontology gene annotations

Genes with this phenotype in their diseases (1):
- CYP21A2 (cytochrome P450 family 21 subfamily A member 2): classic congenital adrenal hyperplasia due to 21-hydroxylase deficiency (OMIM:201910)

Phenotype: Elevated circulating 21-deoxycortisol concentration
The concentration of 21-deoxycortisol in the blood circulation is above the upper limit of normal.
Identifier: HP:6000516
Parent terms: is a Increased circulating cortisol level
